Organism: Caenorhabditis elegans
Source: WormEnrichr library Coexpression Predicted GO Molecular Function 2018
Set type: genes predicted for the term from their co-expression with genes already linked to it

Genes (140):
- abhd-3.1 (AB hydrolase-1 domain-containing protein)
- acl-12 (Putative 1-acyl-sn-glycerol-3-phosphate acyltransferase acl-12)
- acl-2 (1-acylglycerol-3-phosphate O-acyltransferase;Putative 1-acyl-sn-glycerol-3-phosphate acyltransferase acl-2)
- acl-7 (Phospholipid/glycerol acyltransferase domain-containing protein)
- acox-1.4 (Acyl-coenzyme A oxidase acox-1.4)
- ads-1 (Alkyldihydroxyacetonephosphate synthase)
- alh-1 (Aldehyde dehydrogenase domain-containing protein;aldehyde dehydrogenase (NAD(+)))
- alh-12 (Aldehyde dehydrogenase domain-containing protein)
- alh-4 (Aldehyde dehydrogenase)
- aprt-1 (Adenine phosphoribosyltransferase)
- apy-1 (Apyrase apy-1)
- asg-2 (putative ATP synthase subunit g 2, mitochondrial)
- asm-2 (Sphingomyelin phosphodiesterase 2)
- asp-4 (Aspartic protease 4)
- asp-5 (Peptidase A1 domain-containing protein)
- B0228.7 (S-methyl-5'-thioadenosine phosphorylase)
- bca-2 (Carbonic anhydrase)
- C17C3.1 (Acyl-coenzyme A thioesterase 8)
- C31H5.6 (BAAT/Acyl-CoA thioester hydrolase C-terminal domain-containing protein;BAAT/acyl-CoA thioester hydrolase protein)
- C45E5.1 (Glycerol-3-phosphate phosphatase)
- C46G7.1 (Ribonuclease kappa)
- cah-4 (Alpha-carbonic anhydrase domain-containing protein)
- cat-4 (GTP cyclohydrolase 1)
- ceeh-2 (Epoxide hydrolase 2)
- cept-1 (diacylglycerol cholinephosphotransferase)
- cest-1.1 (Carboxylic ester hydrolase)
- cex-2 (Calexcitin-2)
- comt-4 (O-methyltransferase)
- cpr-6 (Cathepsin B-like cysteine proteinase 6)
- cpt-5 (Choline/carnitine acyltransferase domain-containing protein)
- cpz-1 (Cathepsin Z-1)
- cpz-2 (cathepsin X)
- cri-2 (Putative metalloproteinase inhibitor tag-225)
- cri-3 (Conserved regulator of innate immunity protein 3)
- ctl-1 (Catalase-2)
- ctl-2 (Peroxisomal catalase 1)
- ctsa-1.1 (Serine carboxypeptidase ctsa-1.1)
- cyc-2.1 (Cytochrome c 2.1)
- cyp-33C7 (CYtochrome P450 family)
- cyp-33C9 (CYtochrome P450 family)
- cyp-34A2 (CYtochrome P450 family)
- cyp-34A5 (CYtochrome P450 family)
- cyp-34A9 (CYtochrome P450 family)
- cyp-35A2 (CYtochrome P450 family)
- daf-22 (Non-specific lipid-transfer protein-like 2)
- dhod-1 (Dihydroorotate dehydrogenase (quinone), mitochondrial)
- dhrs-4 (Dehydrogenase/reductase SDR family member 4)
- dhs-3 (Protein dhs-3)
- dpm-1 (Dolichol-phosphate mannosyltransferase subunit 1)
- ech-7 (putative enoyl-CoA hydratase, mitochondrial)
- ech-8 (Enoyl-CoA Hydratase)
- eif-3.F (Eukaryotic translation initiation factor 3 subunit F)
- elo-1 (Long chain fatty acid elongase 1)
- elo-2 (Long chain fatty acid elongase 2)
- elo-5 (Long chain fatty acid elongase 5)
- elo-6 (Long chain fatty acid elongase 6)
- eppl-1 (Ethanolamine-phosphate phospho-lyase homolog 1)
- etfa-1 (putative electron transfer flavoprotein subunit alpha, mitochondrial)
- F09E5.3 (Putative deoxyribose-phosphate aldolase)
- F32H5.1 (Peptidase C1A papain C-terminal domain-containing protein)
- F35C8.5 (Cholesterol 25-hydroxylase-like protein)
- F56F10.1 (Putative serine protease F56F10.1)
- fard-1 (Fatty acyl-CoA reductase)
- fat-2 (Delta(12) fatty acid desaturase fat-2;Fatty acid desaturase)
- fat-4 (Delta(5) fatty acid desaturase fat-4)
- fat-6 (Delta(9)-fatty-acid desaturase fat-6)
- fut-1 (Alpha-(1,3)-fucosyltransferase fut-1)
- gcp-2.1 (Glutamate carboxypeptidase 2 homolog)
- gcst-1 (Aminomethyltransferase)
- ges-1 (Gut esterase 1)
- gob-1 (Trehalose-phosphatase)
- gpdh-2 (Glycerol-3-phosphate dehydrogenase;putative glycerol-3-phosphate dehydrogenase 2)
- gst-36 (putative glutathione S-transferase gst-36)
- gst-42 (putative maleylacetoacetate isomerase)
- gstk-1 (Glutathione S-transferase kappa 1)
- gta-1 (putative 4-aminobutyrate aminotransferase, mitochondrial)
- hpd-1 (4-hydroxyphenylpyruvate dioxygenase)
- hpo-8 (Very-long-chain (3R)-3-hydroxyacyl-CoA dehydratase hpo-8)
- hprt-1 (Hypoxanthine phosphoribosyltransferase)
- ipgm-1 (2,3-bisphosphoglycerate-independent phosphoglycerate mutase)
- klo-1 (Glycoside hydrolase family 1 protein)
- kmo-1 (Kynurenine 3-monooxygenase)
- lgmn-1 (legumain)
- maoc-1 (MaoC-like domain-containing protein)
- mdh-1 (Malate dehydrogenase, cytoplasmic)
- mecr-2 (Enoyl-)
- mpc-1 (putative mitochondrial pyruvate carrier 1)
- mrpl-13 (Ribosomal protein L13)
- mtss-1 (Single-stranded DNA-binding protein, mitochondrial)
- mxl-3 (Protein mxl-3)
- natb-1 (N-alpha-acetyltransferase 20)
- natc-2 (N-terminal methionine N(alpha)-acetyltransferase NatC)
- nlp-40 (Peptide P4)
- nmrk-1 (Molybdopterin synthase catalytic subunit)
- nstp-2 (UDP-xylose and UDP-N-acetylglucosamine transporter)
- oatr-1 (putative ornithine aminotransferase, mitochondrial)
- pcp-1 (Putative serine protease pcp-1)
- pgk-1 (putative phosphoglycerate kinase)
- pgp-11 (P-GlycoProtein related)
- pgp-3 (Multidrug resistance protein pgp-3)
- pmt-1 (Phosphoethanolamine N-methyltransferase 1)
- pnp-1 (Purine nucleoside phosphorylase)
- psd-1 (Phosphatidylserine decarboxylase beta chain)
- pyp-1 (Inorganic pyrophosphatase 1)
- R07E3.1 (Papain family cysteine protease;Pept_C1 domain-containing protein)
- R07E3.4 (ADP/ATP translocase)
- R09F10.1 (Papain family cysteine protease)
- R11F4.1 (putative glycerol kinase)
- rab-39 (Ras-related protein rab-39)
- sek-4 (mitogen-activated protein kinase kinase)
- slc-36.2 (Amino acid transporter transmembrane domain-containing protein)
- smf-3 (NRAMP-like transporter smf-3)
- spl-1 (Sphingosine-1-phosphate lyase)
- spp-1 (Saposin B-type domain-containing protein)
- spp-5 (Saposin B-type domain-containing protein)
- swt-1 (Sugar transporter SWEET1)
- swt-6 (Sugar transporter SWEET)
- T20B3.1 (Choline/carnitine acyltransferase domain-containing protein)
- tdo-2 (Tryptophan 2,3-dioxygenase)
- timm-23 (Mitochondrial import inner membrane translocase subunit TIM23)
- tin-13 (Mitochondrial import inner membrane translocase subunit tim-13)
- tpi-1 (Triosephosphate isomerase)
- tps-2 (Alpha,alpha-trehalose-phosphate synthase;Trehalose-6-phosphate phosphatase C-terminal domain-containing protein)
- ugt-11 (glucuronosyltransferase)
- ugt-14 (glucuronosyltransferase)
- ugt-41 (glucuronosyltransferase)
- ugt-51 (glucuronosyltransferase)
- ugt-63 (glucuronosyltransferase)
- ugt-7 (glucuronosyltransferase)
- upb-1 (Beta-ureidopropionase)
- vem-1 (Protein vem-1)
- vha-1 (V-type proton ATPase 16 kDa proteolipid subunit c 1)
- vha-9 (putative V-type proton ATPase subunit F)
- Y32F6A.5 (Retinoid-inducible serine carboxypeptidase)
- Y40H7A.10 (Cathepsin L-like proteinase)
- Y7A5A.1 (Delta(24)-sterol reductase)
- Y9C9A.16 (Sulfide:quinone oxidoreductase, mitochondrial)
- zipt-2.1 (Zinc transporter ZIP3)
- ZK1290.5 (putative oxidoreductase ZK1290.5)
- ZK550.6 (putative phytanoyl-CoA dioxygenase)

Set: iron ion binding (GO:0005506)
